# adult olfactory receptor neuron Or59c

Organism: Drosophila melanogaster
Source: FlyBase phenotype annotations (phenotypic class, or the anatomical structure affected)

Adult olfactory receptor neuron (ORN) that expresses Or59c (Benton et al., 2025). Its dendrite transduces signals from maxillary palp basiconic sensillum pb3 and it responds to butyl 3-hydroxybutyrate (Benton et al., 2025). Its axon innervates glomerulus VM7v, bilaterally (Benton et al., 2025). It develops from an Nab precursor (Benton et al., 2025). There are approximately 13-20 of these cells on each side in females and around 30 in males (Grabe et al., 2016; Benton et al., 2025).

Genes whose perturbation gives this phenotype (4):
- Sema1a (Semaphorin 1a): Sema1a<k13702> (cell non-autonomous, somatic clone) PMID:17224402
- psidin (phagocyte signaling impaired): psidin<1> (somatic clone) PMID:23152593; psidin<IG978> (somatic clone) PMID:23152593; psidin<55D4> (somatic clone) PMID:23152593
- ham (hamlet): ham<1> (somatic clone) PMID:22197833
- pdm3 (pou domain motif 3): pdm3<f00828> PMID:18614681

Identifier: FBbt:00067007
Synonyms: adult ORN Or59c; olfactory receptor neuron Or59c; ORN (Or59c); ORN pb3A; ORN_VM7v
Parent terms: is a adult antennal olfactory receptor neuron; is a maxillary palp olfactory receptor neuron; is a bilateral antennal lobe receptor neuron
